Curated Gene Ontology annotations of one organism
Evidence codes: EXP inferred from experiment

extracellular region (cellular component, GO:0005576)
- P0DQO2 (Mu-theraphotoxin-Hsp1a): located in, EXP PMID:31647222

Organism: Homoeomma sp.
